action potential (GO:0001508)
Danio rerio, FishEnrichr library GO Biological Process 2018

Set type: genes annotated to a Gene Ontology biological process

Genes (14):
cacna1g, cacna1ha, cacna1hb, cacna1ia, kiss1, rnf121, scn12aa, scn1laa, scn1lab, scn4aa, scn4ab, scn8aa, scn8ab, slc4a3
